Organism: Homo sapiens
Source: Enrichr library CCLE Proteomics 2020
Set type: proteins with high abundance in a cell line or tissue by mass spectrometry
Resource: https://portals.broadinstitute.org/ccle

Genes (677):
SRP72, LRBA, SMG9, ELAC2, RPS13, CLDN1, SLC47A1, CUL3, ORC5, AKAP10, YIPF1, VWA5B2, XPO1, EIF4G3, SRP54, MT-CYB, SLC25A4, HPS3, ACAD11, YARS2, PRKAA1, PLK1, TMEM92, GPRIN3, RPS8,
TOMM5, MXRA5, PIGG, STON1, HAUS2, RPS2, FBXW2, CNOT7, MTREX, SRP68, PANX1, RPL35A, ALDH2, ZBTB41, GRK5, COXFA4, NAA15, ATG14, WDR45B, SDHD, MAOA, RPL6, DIP2B, DPY19L1, EXOG,
POMGNT1, MAP3K21, RBP7, MRPL20, GATB, TRMT1L, RPL10A, ATP2A2, AKR1C4, DPAGT1, CPS1, CFTR, AP5B1, CNOT1, FAM241B, ABHD17B, ACOT7, SMIM20, ICMT, HDAC6, KIAA0319L, POLG2, ATP5MK, OSBP2, RPL9,
FAU, PHAF1, MRPL47, CLN6, SLC25A19, SGO2, ELP4, CASP9, TCEANC2, RPL4, MAU2, AIMP2, CSNK1G2, TRAPPC1, MAP2K6, MCOLN3, PLAAT3, ERCC6, LIAS, RPL24, TEP1, CLN8, SLC25A31, KIF23, MTPAP,
CNOT9, MRPS7, ABCG1, MCM9, ANKRD17, GNL2, RAD52, MPPE1, GAPVD1, POMGNT2, RPS9, ADGRG2, ATP5MJ, MTMR2, MRPS24, BUB1B, DNAJC14, PLXND1, CSNK1D, CEP295, H6PD, ORC2, ZNF227, B4GALT4, RAP1B,
LTAP1, TFB2M, NARS1, EME1, IBTK, C18orf32, PCSK9, TRIB1, AOAH, DDIT4, EEF1A1, ZMYM1, MGST3, PPTC7, CTSG, PUS7L, TWNK, DCPH1, UBXN11, LARP4, PRC1, TBC1D17, PDLIM5, SACK1F, CDC20,
MAP2K4, HTT, EEF1G, UBR4, LLPH, DLGAP5, POC1B-GALNT4, RPL36, ACAD10, POLG, FBXO21, CHML, RCC1L, FRYL, CPEB2, AURKB, FANCG, TKFC, ANKRD52, RPL27A, SRBD1, MT-ND3, FZD4, EIF3M, RARS1,
MUC19, CHN1, OSGEPL1, ZMPSTE24, PRKAG2, PLXNA2, USP24, UNC45A, TMEM160, IMPA2, MRPL57, NIBAN3, BLTP1, CLCN3, DEPDC7, RPS16, RACGAP1, COX18, COQ10A, PRR15, OPA3, CLU, TBC1D1, SLC30A1, MRPS15,
RPL13A, COX20, TUSC3, RPL7A, PKD2, MIGA1, RPS3, TMEM230, CPM, AREG, RAD54B, ATL3, MAPK7, RPL18A, VPS51, NUS1, DCLK2, GTF3C1, BCAT2, CCDC77, RNF26, PTCD2, RPS27L, CYP4F3, KPNA2,
MCUB, CES3, MARCHF5, COX14, TPCN1, ELMOD2, PODXL2, MRPL22, CHRNE, MRPS30, DDX28, RAB35, USP51, RPL7, SLC25A17, ATAD3B, XAGE1A, GLI1, MARS1, SLC61A1, GTF3C3, MISO1, KDSR, NOA1, PAFAH2,
GEMIN4, CCNL2, AKR1C2, TRAPPC12, MT-CO2, PLPP1, CHCHD1, TSR1, NSUN4, AURKA, ATP5MC2, BCS1L, TRMT1, STRIP1, WDR5B, FADS2, MTOR, PRKAG1, ACE2, SLC26A2, CLUH, MIA2, EEF1E1, ABCA13, DNAJC11,
DAPK2, LTN1, GPR39, RPTOR, ARRDC1, RPS7, MRPL33, AIRIM, OMA1, FCHO1, KIF14, RPL27, SPA17, TMC1, CYP24A1, HSPA2, RRM2, DHX30, GLMN, TRAPPC11, HSH2D, MDN1, UBR2, RRAGB, IPO9,
FAM120A, CYP2S1, FKBP5, OXA1L, DHDDS, HEATR6, TTC3, TRAPPC8, TUT4, DHX29, hCG 1988162, LETMD1, VAMP3, PECR, SLC25A33, ATP13A1, CDHR5, SLC35A3, SLC1A1, CENPE, ATP6V1C1, CARD14, ZSCAN31, TRIM35, ANOS1,
NDC1, PANK4, HEATR5A, ORC3, RPL29, RPL26, GRB14, GDA, CAND1, WASHC4, METTL13, GSTT1, LAPTM4A, SLC71A1, PON1, B3GNT9, MTO1, RPL22, DHX57, PRKDC, GPRC5A, AGTRAP, WDR62, SARS2, DEGS1,
LIMS2, SMUG1, TTC27, FASTKD2, RHOF, SLC7A2, COX7A2L, ABCC2, IFRD2, SUPV3L1, PAH, MRPS33, RPL36AL, ECT2, RHPN1, CDCA8, RPS10, TMEM126A, ALG8, ABCB10, CEACAM1, KIAA0319, SECISBP2L, UNC5B, PTGR3,
SPHK2, MOV10, TMEM147, TSLIG3A, HKDC1, AP3S1, ANAPC7, CDC42SE2, YBEY, SCO1, BEND5, JAGN1, DENND4C, KLRG2, MRPL16, ALS2CL, ANKRD20A1, RHOU, MRPS2, RPL38, TMA16, ADH5, DDX49, FPGS, RAB10,
STC1, GCLC, CAD, ARFGAP3, NSA2, NAA25, AGL, FARS2, HUWE1, USO1, ATPAF2, GSKIP, MRPL34, VPS13D, SLC33A2, METTL18, ATG9B, STEAP1, CLK1, GTPBP6, ERI1, CS, DDX3X, ALG6, RPL15,
SLC38A2, NXF2, HYAL2, KIF2C, DDX31, TNNI3K, TMEM126B, TMEM186, PMAIP1, TPRG1L, IARS2, ELOVL5, LHFPL2, FGGY, MAP2K3, SLC71A2, USP9X, RASIP1, DYNC2I2, RPS3A, SLC25A28, WHAMM, SMARCAD1, SLC4A2, CLPTM1L,
RNF17, TMEM143, DARS2, FPGT, HOXC12, TBC1D31, MPZL1, ORC1, DHX40, HNRNPR, PDS5A, TRMT10C, PPCS, ECPAS, TIMM21, PON3, MFN2, POLRMT, GNPNAT1, PITPNM1, ATP5MF-PTCD1, TBC1D25, TBCK, UGDH, SLC27A4,
HSPA1L, MYPOP, VARS2, CENPP, ZNF274, HEATR5B, PGRMC2, SLC39A10, RAB2B, AP1M1, GTPBP10, MRPL51, MSN, IREB2, URB1, AGO1, PDE3A, TFB1M, MYH4, ALDH3A2, XPO7, AURKAIP1, SURF1, USP34, AGMAT,
IL18, PPP5C, FANCI, CHMP2A, MED23, MTERF4, SMAD2, RCCD1, FBXO6, REEP4, ELP3, SCAP, MRPL2, RPL18, TFPI2, SLC7A11, PTP4A1, TOE1, CDC42BPB, POLA1, PGM2L1, RAB3C, MRPL35, VDAC3, GEN1,
RPS23, CD38, MTIF2, RPL37A, RPS15A, ZKSCAN5, MYO6, TBC1D15, CYP2U1, SPSB2, RAB21, MRPL48, RECQL5, RPS18, QARS, AUP1, DHRS7B, LEPROTL1, RPL10, SKIC2, TMEM267, MT-ATP8, CCNB2, ITPRIP, COQ8B,
PRIM1, KCNH1, C2orf69, CCN3, CHD1L, RPL34, MTMR9, MPDU1, LEPROT, PRR12, MSMO1, DTD2, GTF3C5, CCDC112, METTL17, KICS2, SPIN2B, PDE4D, NAA20, MUTYH, RTTN, RAD51D, TIMELESS, REM1, GCN1,
ME2, MTERF2, ABCC1, FANCD2, PADI2, BRAF, CEP20, LPGAT1, FGFBP1, RPUSD4, WNT7A, SACK1A, ORC4, SLC9A1, LETM1, FASN, GUCD1, AKAP13, RPS11, KPNB1, DRG1, TSPY10, IARS1, RANBP6, DAP3,
UBXN2A, CDC6, LRPPRC, NAA80, CIT, PSAPL1, PRORP, CNIH4, TMEM164, ZFYVE21, VPS37B, CNOT10, MAPKAPK5, SYNGR2, BCDIN3D, IQGAP1, RPS26, SEC24B, RALGAPA2, AGPAT5, CCNB1, PITPNM2, SLC25A37, KIF1B, AGO4,
RFNG, SERINC5, SLC30A9, RPL23, BMP1, KANSL1L, SYBU, CLCN7, ZYG11B, DVL1, PIGL, SLC25A44, CNOT6L, HS6ST1, LRP8, ABCE1, KIF7, PALMD, RAB39A, INA, UQCRQ, HHIPL2, MUS81, ARAF, PRMT9,
YTHDC2, MTHFR, NFXL1, EPRS1, WASHC5, BBS4, MOS, CLASP1, CCNDBP1, SRR, PLAG1, MRPS11, HECTD4, CHIC2, PET100, KIF13A, GGNBP2, ITPR1, RPL3, ANKRD50, NRDC, RPL5, CD83, MRPS26, SRD5A3,
EZR, GLIS3

Set: NCIH1355 LUNG TenPx18
